Organism: Drosophila melanogaster
Source: FlyEnrichr library Anatomy GeneRIF Predicted zscore
Set type: genes predicted for the term from their co-expression with genes already linked to it

Genes (10):
- Mlh1 (Mlh1)
- sd (scalloped)
- kkv (krotzkopf verkehrt)
- kug (kugelei)
- brk (brinker)
- GlyRS (Glycyl-tRNA synthetase)
- br (broad)
- fra (frazzled)
- N (Notch)
- grk (gurken)

Gene set: abdomen
